PD093489
Homo sapiens, Probes & Drugs

Targets (6):
- CHRM2 (cholinergic receptor muscarinic 2): biochemical pActivity 5.8
- CHRNA1 (cholinergic receptor nicotinic alpha 1 subunit): biochemical pActivity 6.48
- CHRNA7 (cholinergic receptor nicotinic alpha 7 subunit): cellular pActivity 5.48
- CHRNB1 (cholinergic receptor nicotinic beta 1 subunit): biochemical pActivity 6.48
- CHRND (cholinergic receptor nicotinic delta subunit): biochemical pActivity 6.48
- CHRNG (cholinergic receptor nicotinic gamma subunit): biochemical pActivity 6.48
